microRNA set: IL34
Species: Homo sapiens
Database: miEAA, miRTarBase mature

microRNAs (1):
- hsa-miR-28-5p
